# CCGGCCG

Organism: Homo sapiens
Source: miEAA, miRBase Seed family mature

microRNAs (1):
hsa-miR-6850-3p
